Organism: Homo sapiens
Source: Human Phenotype Ontology gene annotations

Genes with this phenotype in their diseases (1):
- GCGR (glucagon receptor): GCGR-related hyperglucagonemia (OMIM:619290, 3/3)

Phenotype: Pancreatic alpha-cell hyperplasia
A diffuse and specific increase in the number of alpha-cells.
Identifier: HP:4000061
Parent terms: is a Pancreatic islet-cell hyperplasia
